# protein catabolic process

Organism: Homo sapiens
Source: Gene Ontology annotations
Aspect: biological process
Further genes annotated only to more specific terms: 714
Evidence codes: EXP inferred from experiment; IBA biological aspect of ancestor; IC inferred by curator; IDA direct assay; IEA electronic annotation; IMP mutant phenotype; ISS sequence or structural similarity; NAS non-traceable author statement; TAS traceable author statement

The chemical reactions and pathways resulting in the breakdown of a protein by the destruction of the native, active configuration, with or without the hydrolysis of peptide bonds.

Genes annotated directly (51):
- TRIM24 (tripartite motif containing 24): involved in, IMP PMID:19556538; IEA
- CLPX (caseinolytic mitochondrial matrix peptidase chaperone subunit X): involved in, IDA PMID:16115876; IBA
- ADAMTS7 (ADAM metallopeptidase with thrombospondin type 1 motif 7): involved in, IMP (has input COMP; part of cellular response to interleukin-1; occurs in portion of cartilage tissue in tibia; has input COMP; part of cellular response to tumor necrosis factor) PMID:18485748
- GZMA (granzyme A): involved in, IDA PMID:12524539; IDA PMID:32299851
- PGPEP1 (pyroglutamyl-peptidase I): involved in, IBA; IEA
- DENND3 (DENN domain containing 3): involved in, ISS
- CHEK2 (checkpoint kinase 2): involved in, IMP PMID:11298456
- ACR (acrosin): involved in, IBA; IEA
- CLN5 (CLN5 lysosomal BMP synthase): involved in, NAS PMID:10740217
- CAPN2 (calpain 2): involved in, IDA (occurs in T cell) PMID:12150984; IEA
- HTRA2 (HtrA serine peptidase 2): involved in, IDA (has input XIAP; part of cellular response to interferon-beta; part of cellular response to retinoic acid; part of positive regulation of execution phase of apoptosis) PMID:17297443
- TPP1 (tripeptidyl peptidase 1): involved in, NAS PMID:10740217
- LGMN (legumain): involved in, TAS (occurs in lysosome; occurs in late endosome) PMID:18377911; IEA; ISS; IBA
- ADAMTS12 (ADAM metallopeptidase with thrombospondin type 1 motif 12): involved in, IDA PMID:16611630; IMP (has input COMP; part of cellular response to interleukin-1; occurs in portion of cartilage tissue in tibia; has input COMP; part of cellular response to tumor necrosis factor) PMID:18485748
- MMP14 (matrix metallopeptidase 14): involved in, IDA (part of negative regulation of GDF15-GFRAL signaling pathway) PMID:35177851
- ELANE (elastase, neutrophil expressed): involved in, NAS PMID:12887060
- SQSTM1 (sequestosome 1): involved in, IDA PMID:27498865; IDA PMID:30612879; IDA PMID:32715615; IDA PMID:36221902
- LONP1 (lon peptidase 1, mitochondrial): involved in, IDA PMID:17420247; IDA PMID:8248235; IEA
- FAP (fibroblast activation protein alpha): involved in, IDA PMID:10593948
- CASP8 (caspase 8): involved in, IMP (has input RIPK1) PMID:10521396; ISS; IEA
- PPT1 (palmitoyl-protein thioesterase 1): involved in, NAS PMID:10740217
- CTRL (chymotrypsin like): involved in, IC PMID:9065485
- MAGEC2 (MAGE family member C2): involved in, IMP PMID:20864041
- AFG3L2 (AFG3 like matrix AAA peptidase subunit 2): involved in, IDA PMID:37917749; IDA PMID:38157846
- RNF5 (ring finger protein 5): involved in, IMP PMID:19285439
- SLC6A7 (solute carrier family 6 member 7): involved in, EXP (occurs in synapse) PMID:7651355; IDA (occurs in synapse) PMID:7651355; IMP (occurs in synapse) PMID:7651355
- CTSK (cathepsin K): involved in, IDA PMID:11082042; IDA (has input FN1) PMID:22952693; IBA; IEA
- CASP3 (caspase 3): involved in, IDA (part of execution phase of apoptosis) PMID:16374543; IEA
- SIAH1 (siah E3 ubiquitin protein ligase 1): involved in, IDA PMID:11389840
- LAMP2 (lysosome associated membrane protein 2): involved in, IDA (part of negative regulation of NLRP3 inflammasome complex assembly) PMID:36586411
- IDE (insulin degrading enzyme): involved in, IMP PMID:20364150; IDA (has input APP; has input INS) PMID:9830016; ISS (occurs in microglial cell; occurs in extracellular region; part of amyloid-beta clearance; has input APP); IEA
- CLN8 (CLN8 transmembrane ER and ERGIC protein): involved in, NAS PMID:10740217
- CTSB (cathepsin B): involved in, IDA (has input UniProtKB:Q05793) PMID:22952693; IBA; IEA
- PRSS16 (serine protease 16): involved in, NAS PMID:10527559
- CLPP (caseinolytic mitochondrial matrix peptidase proteolytic subunit): involved in, IDA PMID:11923310
- PSMA6 (proteasome 20S subunit alpha 6): involved in, IMP PMID:16845397; IEA
- MDM2 (MDM2 proto-oncogene): involved in, IMP PMID:25417702
- CAPN3 (calpain 3): involved in, IMP PMID:23357851; IDA PMID:27657329
- CASP7 (caspase 7): involved in, IDA (part of execution phase of apoptosis) PMID:16374543; IDA (part of execution phase of apoptosis) PMID:22184066; IDA (part of cellular response to lipopolysaccharide) PMID:22464733; IEA
- RAB12 (RAB12, member RAS oncogene family): involved in, ISS
- USE1 (unconventional SNARE in the ER 1): involved in, ISS PMID:16354670
- LRSAM1 (leucine rich repeat and sterile alpha motif containing 1): involved in, IMP PMID:18077552
- CTSL (cathepsin L): involved in, IDA (has input FN1) PMID:22952693; IBA
- CTSS (cathepsin S): involved in, IDA (has input HSPG2; has input FN1) PMID:22952693; IBA; IEA
- UTP25 (UTP25 small subunit processome component): involved in, IMP PMID:23357851
- RNF123 (ring finger protein 123): involved in, IBA; IEA
- CLN6 (CLN6 transmembrane ER protein): involved in, NAS PMID:10740217
- MAGEA2 (MAGE family member A2): involved in, IMP PMID:20864041
- MALT1 (MALT1 paracaspase): involved in, IDA PMID:31133753
- GZMB (granzyme B): involved in, IDA PMID:31953257; IDA PMID:32188940
- PSMB1 (proteasome 20S subunit beta 1): involved in, IEA; IBA

Genes annotated directly: involved in, IEA (44):
- ADAMTS13 (ADAM metallopeptidase with thrombospondin type 1 motif 13)
- AMBP (alpha-1-microglobulin/bikunin precursor)
- BLOC1S2 (biogenesis of lysosomal organelles complex 1 subunit 2)
- CBLC (Cbl proto-oncogene C)
- CMA1 (chymase 1)
- CPA1 (carboxypeptidase A1)
- CPN1 (carboxypeptidase N subunit 1)
- CUL3 (cullin 3)
- ENC1 (ectodermal-neural cortex 1)
- GBA1 (glucosylceramidase beta 1)
- IL17RA (interleukin 17 receptor A)
- KLHL2 (kelch like family member 2)
- KLHL25 (kelch like family member 25)
- KLHL3 (kelch like family member 3)
- LONP2 (lon peptidase 2, peroxisomal)
- MME (membrane metalloendopeptidase)
- MMP2 (matrix metallopeptidase 2)
- MMP3 (matrix metallopeptidase 3)
- NOTCH1 (notch receptor 1)
- NQO1 (NAD(P)H quinone dehydrogenase 1)
- PDLIM2 (PDZ and LIM domain 2)
- PRKN (parkin RBR E3 ubiquitin protein ligase)
- PSMA1 (proteasome 20S subunit alpha 1)
- PSMA2 (proteasome 20S subunit alpha 2)
- PSMA3 (proteasome 20S subunit alpha 3)
- PSMA4 (proteasome 20S subunit alpha 4)
- PSMA5 (proteasome 20S subunit alpha 5)
- PSMA7 (proteasome 20S subunit alpha 7)
- PSMA8 (proteasome 20S subunit alpha 8)
- PSMB10 (proteasome 20S subunit beta 10)
- PSMB11 (proteasome subunit beta 11)
- PSMB2 (proteasome 20S subunit beta 2)
- PSMB3 (proteasome 20S subunit beta 3)
- PSMB4 (proteasome 20S subunit beta 4)
- PSMB5 (proteasome 20S subunit beta 5)
- PSMB6 (proteasome 20S subunit beta 6)
- PSMB7 (proteasome 20S subunit beta 7)
- PSMB8 (proteasome 20S subunit beta 8)
- PSMB9 (proteasome 20S subunit beta 9)
- SLC6A17 (solute carrier family 6 member 17)
- STUB1 (STIP1 homology and U-box containing protein 1)
- UBR1 (ubiquitin protein ligase E3 component n-recognin 1)
- UBR2 (ubiquitin protein ligase E3 component n-recognin 2)
- ZER1 (zyg-11 related cell cycle regulator)

Genes annotated directly: involved in, IBA (12):
CTSC CTSF CTSH CTSO CTSV CTSW CTSZ DPP7 PITRM1 RSPRY1 UCHL1 UCHL3

Identifier: GO:0030163
Synonyms: cellular protein breakdown; cellular protein catabolic process; cellular protein catabolism; cellular protein degradation; protein breakdown; protein catabolism
Parent terms: is a macromolecule catabolic process; is a protein metabolic process
Child terms with annotated genes: acrosome matrix dispersal (1); protein quality control for misfolded or incompletely synthesized proteins (31); glycoprotein catabolic process (43); protein catabolic process in the vacuole (15); epidermal growth factor catabolic process (2); proteasomal protein catabolic process (523); modification-dependent protein catabolic process (613); low-density lipoprotein particle receptor catabolic process (1); mitochondrial protein catabolic process (10); lipoprotein catabolic process (9); chaperone-mediated autophagy (7); protein catabolic process at synapse (4); insulin catabolic process (5)
